# GNE-7883

Organism: Homo sapiens
Source: DGIdb

Targets (4):
- TEAD4 (TEA domain transcription factor 4): inhibitor; GuideToPharmacology
- TEAD2 (TEA domain transcription factor 2): inhibitor; GuideToPharmacology
- TEAD3 (TEA domain transcription factor 3): inhibitor; GuideToPharmacology
- TEAD1 (TEA domain transcription factor 1): inhibitor; GuideToPharmacology
